# Retinal calcification

Organism: Homo sapiens
Source: Human Phenotype Ontology gene annotations

Deposition of calcium salts in the retina.

Genes with this phenotype in their diseases (3):
- FAM111A (FAM111 trypsin like peptidase A): autosomal dominant Kenny-Caffey syndrome (OMIM:127000); Autosomal dominant Kenny-Caffey syndrome (ORPHA:93325, frequent)
- LRP5 (LDL receptor related protein 5): osteoporosis-pseudoglioma syndrome (OMIM:259770, 1/5)
- RB1 (RB transcriptional corepressor 1): hereditary retinoblastoma (OMIM:180200)

Identifier: HP:0007862
Parent terms: is a Ectopic calcification; is a Yellow/white retinal lesion
